Organism: Homo sapiens
Source: Harmonizome dataset HMDB Metabolites of Enzymes
Set type: metabolite
Association: protein-metabolite associations by manual literature curation
Measurement: association by literature curation

Genes (34):
P4HB, APOA5, LIPE, LIPC, MOGAT2, MOGAT1, CPT2, LIPA, MTTP, PNLIPRP1, MGLL, CEL, PNPLA3, LIPF, DGAT1, DGAT2, CPT1A, PNPLA4, APOC3, LIPG, APOA1, PLB1, APOE, APOA4, LPL,
CD36, PNLIPRP2, PNLIP, CETP, CPT1B, APOB, MOGAT3, CES1, SLC27A1

Set: TG(15:0/24:1(15Z)/20:5(5Z,8Z,11Z,14Z,17Z))
Link: http://www.hmdb.ca/metabolites/HMDB43391
